TIGD3 (tigger transposable element derived 3)
Homo sapiens, ChEA3 tissue library, innate immunity

Content: genes co-expressed with the factor in samples of this tissue

Co-expressed genes (300):
MRPS31P2 TRIM75 RP11-2C24.5 BEND3P3 ANKRD31 RP11-35N6.6 FNDC7 CYP2U1 PCF11 GOLGA6A PTP4A2P1 NPY1R NUTM2F C1orf116 POLR2A SLC25A31 KLHL15 KRTAP5-1 OOSP1 SCML2 INTS2 WASHC2A CREBRF DLX2 GAGE10
TNFRSF10D OVGP1 RP11-104H15.12 HMGB1P20 MRPS15P1 TUFT1 HNRNPCP1 SNAPC1 NAALAD2 ELOVL4 LVRN CDKL4 DNAJA1 WASHC2C MYH2 GP5 HSD11B2 PCDH19 STAG1 YTHDF3 GET4 TRIM64EP AFF4 MEX3C GOLGA6B
WNT11 RPSAP44 LRRC66 CEP162 TPTE2 MAP3K19 ENTPD3 CFAP53 RPS15AP36 RP11-175I6.1 PPM1D ZBTB11 PIWIL2 CFAP20 TTC36 HSFY3P KLHL24 HRK CTD-2666L21.1 RP11-849F2.7 BPTF EIF3A ZNF721 C2orf66 TTC41P
YTHDF1 CTRB2 AC006486.9 TRIM64 BAAT GAL3ST1 GHC-602D8.2 RMND5A RP11-213G2.3 TINCR IRS4 GJC2 EPHA2 DAMA-236L13.19 HAO2 SIRT1 DNAH10 LMTK2 TGM4 YTHDC1 SPPL3 ZKSCAN8P1 MAGEB17 RPSAP52 TSPYL2
RP11-287D1.3 CA8 SBNO1 SRD5A2 IMPG1 LGR5 CUL3 PPM1AP1 IKZF5 GPRC5C RRAGC VN1R67P OR2H2 PLK2 ZBTB2 LIN52 SLC25A52 SNX16 HSPA4 SSXP10 ADAM5 SPDYA CNTF GRIN2C BHLHA15
RP11-589C21.2 CFAP210 ATP6V1C1 LNP1 CAMSAP3 AC010731.4 RSPH4A LY6G6D ANKRD26P1 PARD6G SOST IL31 NPIPB7 OVOL3 KCTD8 CHD2 SAP130 RGS7 DNAJC27 POU1F1 CFAP119 ZKSCAN8P2 TNXB SLC25A20P1 CLDN2
GRTP1 PYY NPIPB6 AC018804.6 MARK2P6 ZNF322 RNASEH1P1 SON BTLA TEKT1 RP11-40H19.1 OPALIN ATG14 FGF2 H2BC20P MYH1 COX11P1 GABRR2 NOAZFP RRN3 PAXBP1 HOXC13 LATS2 STOX1 KRTAP5-2
LEMD3 FNIP1 ZC3H18 YOD1 CCNT1 CEP85L CYCSP32 ATF7IP ZNF211 UCP1 PLA2G12B RP11-428P16.2 PCDHAC1 SNIP1 OR6E1P RPL23AP80 ATAD5 KANSL1 PP2D1 PDPK1 RP11-50D9.4 ARL5AP3 ASH1L FBXW7 PUM1
AP000648.6 C5orf34 TPRX2 BEST2 OIT3 JPH1 AC073052.1 FGF18 SENP3-EIF4A1 POLG2 CEP95 ZNF367 DNA2 GDF9 HPX PDZK1 B3GNT4 SOCS5 DDX3X HSPH1 OLFM5P HNRNPM CTB-134H23.2 FUBP1 PRX
CDKN2D GPR62 RP11-11A9.1 AQP10 EPC1 HNRNPH3 TRIAP1 NPM1 DCAF4L2 RIOK3 RP11-296L22.7 VN1R13P MTFR2 S100A14 PSPC1 KRT18P17 GARIN1A H2BC12L HNRNPH1 NAA16 DADB-110M10.7 XXBAC-BPG32J3.19 MAGEA6 UVRAG VXN
MIER3 RP11-407N17.3 MED26 GLYR1 BCRP3 MYBPHL ATF4P4 ERAS GUCY2C ATOSA IQCN EDA2R NIBAN3 RAI2 KRT8P11 TAF3 CTC-429C10.7 SFPQ HSP90AB2P NPIPB9 HOOK1 HSP90AB1 PPM1J CIART MAP7D2
SDE2 USP7 RP11-15H20.8 TBCAP3 RSRC2 UBR5 ALS2 AMPD1 HELQ SLC12A3 ITM2C RP11-358N4.6 NXPE2 CKAP2P1 SLC10A5 AC007386.3 AC125232.1 UBR1 ZNF878 SLC6A15 CHD1 SMPD3 YBX1P2 GAST ARHGAP12
